Organism: Homo sapiens
Source: Harmonizome dataset DISEASES Text-mining Gene-Disease Association Evidence Scores
Set type: disease
Association: gene-disease associations from automated text-mining of biomedical literature
Measurement: association by text-mining

Genes (29):
- SEPTIN9 (septin 9)
- SEPTIN5 (septin 5)
- SEC14L1 (SEC14 like lipid binding 1)
- DNAH17 (dynein axonemal heavy chain 17)
- PMP22 (peripheral myelin protein 22)
- SEPTIN14 (septin 14)
- MPZ (myelin protein zero)
- SEPTIN11 (septin 11)
- RTKN (rhotekin)
- SRSF2 (serine and arginine rich splicing factor 2)
- SEPTIN7 (septin 7)
- INA (internexin neuronal intermediate filament protein alpha)
- SEPTIN1 (septin 1)
- PRX (periaxin)
- GALR2 (galanin receptor 2)
- AANAT (aralkylamine N-acetyltransferase)
- GJB1 (gap junction protein beta 1)
- MTMR2 (myotubularin related protein 2)
- SRPX2 (sushi repeat containing protein X-linked 2)
- EGR2 (early growth response 2)
- TK1 (thymidine kinase 1)
- SULT2B1 (sulfotransferase family 2B member 1)
- NMU (neuromedin U)
- SPHK1 (sphingosine kinase 1)
- FOXL2 (forkhead box L2)
- VCL (vinculin)
- CYGB (cytoglobin)
- CAMP (cathelicidin antimicrobial peptide)
- TIMP2 (TIMP metallopeptidase inhibitor 2)

Gene list: amyotrophic neuralgia
OMIM mapping confirmed by DO. [SN]. (Human Disease Ontology, DOID_10383)
